p21cip1waf1
Homo sapiens, Harmonizome dataset GeneRIF Biological Term Annotations

Set type: biological term
Association: gene-biological term associations from literature-supported statements describing functions of genes
Measurement: association by literature curation

Genes (31):
AKT1, BRCA1, CDK2, CDKN1A, CDKN1B, CDKN2A, CHEK1, DKK1, ERBB2, ERH, GADD45A, HMGA2, MAPK1, MAPK3, MDM2, MEOX2, MIR423, MTOR, NR2E1, PPARG, PPM1G, PRKCD, PTEN, RASSF1, RPS6KB1,
SFN, SMAD7, SP1, SP3, TP53, TSG101
